Organism: Rattus norvegicus
Source: Alliance of Genome Resources disease annotations
Evidence codes: IEA electronic annotation

Associated genes (3):
- Il7r (interleukin 7 receptor): implicated via orthology, IEA based on IL7R (Hsa)
- Jak3 (Janus kinase 3): implicated via orthology, IEA based on Jak3 (Mmu)
- Coro1a (coronin 1A): implicated via orthology, IEA based on Coro1a (Mmu)

Disease: severe combined immunodeficiency 104
A severe combined immunodeficiency that is characterized by the onset of recurrent infections in early infancy and that has material basis in homozygous or compound heterozygous mutation in the interleukin-7 receptor gene (IL7R) on chromosome 5p13.
Identifier: DOID:0090014
Synonyms: autosomal recessive T cell-negative, B-cell negative, NK cell-positive SCID; autosomal recessive T cell-negative, B-cell positive, NK cell-positive SCID; IL-7R; IMD104; immunodeficiency 104; interleukin-7 receptor alpha deficiency
Parent terms: is a autosomal recessive disease; is a severe combined immunodeficiency
